Disease: Hand clenching
Species: Homo sapiens
Database: DisGeNET, all sources
UMLS: C0239815
Class: Finding

Score 0.1 to 0.3 (26):
- ATP6V1E1 (ATPase H+ transporting V1 subunit E1)
- DST (dystonin)
- CACNA1C (calcium voltage-gated channel subunit alpha1 C)
- CDK5 (cyclin dependent kinase 5)
- FLNB (filamin B)
- GLE1 (GLE1 RNA export mediator)
- KCNA1 (potassium voltage-gated channel subfamily A member 1)
- L1CAM (L1 cell adhesion molecule)
- MAPT (microtubule associated protein tau)
- NEB (nebulin)
- SLC6A9 (solute carrier family 6 member 9)
- TGFBR2 (transforming growth factor beta receptor 2)
- TPM2 (tropomyosin 2)
- MOGS (mannosyl-oligosaccharide glucosidase)
- CNTNAP1 (contactin associated protein 1)
- CDK13 (cyclin dependent kinase 13)
- PIGQ (phosphatidylinositol glycan anchor biosynthesis class Q)
- TBR1 (T-box brain transcription factor 1)
- BICD2 (BICD cargo adaptor 2)
- SEPSECS (Sep (O-phosphoserine) tRNA:Sec (selenocysteine) tRNA synthase)
- MAGEL2 (MAGE family member L2)
- GTPBP2 (GTP binding protein 2)
- SMG9 (SMG9 nonsense mediated mRNA decay factor)
- BLTP1 (bridge-like lipid transfer protein family member 1)
- WDR73 (WD repeat domain 73)
- AFG2A (AAA ATPase AFG2A)
